# PMID23631440C29e

Organism: Homo sapiens
Source: Probes & Drugs

Targets (6):
- MMP13 (matrix metallopeptidase 13): biochemical pActivity 8.77
- MMP14 (matrix metallopeptidase 14): inhibitor; biochemical pActivity 8.4
- MMP9 (matrix metallopeptidase 9): inhibitor; biochemical pActivity 8.82
- MMP3 (matrix metallopeptidase 3): biochemical pActivity 6.09
- MMP2 (matrix metallopeptidase 2): biochemical pActivity 8.42
- MMP7 (matrix metallopeptidase 7): biochemical pActivity 5.52
